# abnormal proprioceptive neuron morphology

Organism: Mus musculus
Source: Mouse Genome Informatics, Mammalian Phenotype annotations of single-gene genotypes

any structural anomaly of the sensory neurons of the dorsal root ganglia that sense body position and send information about how much the muscle is stretched to the spinal cord

Genes whose perturbation gives this phenotype (9):
- Bax (BCL2-associated X protein): Bax<tm1Sjk>/Bax<tm1Sjk> PMID:23522042
- Egr3 (early growth response 3): Egr3<tm1Jmi>/Egr3<tm1Jmi> PMID:11978828
- Gbx1 (gastrulation brain homeobox 1): Gbx1<tm1.1Stwt>/Gbx1<tm1.1Stwt> PMID:23418536
- Ndn (necdin, MAGE family member): Ndn<tm1.1Mus>/Ndn<+> PMID:17116257
- Ngfr (nerve growth factor receptor (TNFR superfamily, member 16)): Ngfr<tm1Jae>/Ngfr<tm1Jae> PMID:10188952
- Ntf3 (neurotrophin 3): Ntf3<tm1Jae>/Ntf3<tm1Jae> PMID:7514502; Ntf3<tm1Par>/Ntf3<tm1Par> PMID:7991545
- Ntrk1 (neurotrophic tyrosine kinase, receptor, type 1): Ntrk1<tm2(Ntrk3)Apat>/Ntrk1<tm2(Ntrk3)Apat> PMID:15247919
- Ntrk3 (neurotrophic tyrosine kinase, receptor, type 3): Ntrk3<tm1Par>/Ntrk3<tm1Par> PMID:9405689
- Olig2 (oligodendrocyte transcription factor 2): Olig2<tm1(cre/Esr1*)Htak>/Olig2<tm1(cre/Esr1*)Htak> PMID:22318233

Identifier: MP:0004297
Parent terms: is a abnormal dorsal root ganglion morphology; is a abnormal sensory neuron morphology
Child terms with annotated genes: absent proprioceptive neurons (1)
